# NARCOLEPSY

Organism: Homo sapiens
Source: Enrichr library GWAS Catalog 2025
Set type: genes mapped to variants associated with a trait
Resource: https://www.ebi.ac.uk/gwas

Genes (11):
CPT1B, CTSH, DNMT1, GJB5, HLA-DQA2, IL10RB, P2RY11, PKN2, TRA, TRB, ZNF365
